Disease: hypochromic anemia
Species: Xenopus tropicalis
Database: Alliance of Genome Resources disease annotations
Description: An anemia that is characterized by a decrease in the ratio of the weight of hemoglobin to the volume of the erythrocyte. As a result, the red cells have an area of central pallor which is increased in size. The leading cause is iron deficiency.
Identifier: DOID:11759
Synonyms: chloroses; chlorosis; hypochromic anemias
Parent terms: is a anemia
Child terms with annotated genes: hypochromic microcytic anemia (64)
Evidence codes: IEA electronic annotation

Associated genes (1):
- slc11a2 (solute carrier family 11 member 2): implicated via orthology, IEA based on SLC11A2 (Hsa), Slc11a2 (Rno)

Further genes annotated to more specific terms (63):
- alas2 (5'-aminolevulinate synthase 2)
- apcs.2 (amyloid P component, serum, gene 2)
- apcs.3 (amyloid P component, serum gene 1)
- app (amyloid beta precursor protein)
- atp7a (ATPase copper transporting alpha)
- azgp1 (provisional) (alpha-2-glycoprotein 1, zinc-binding (provisional))
- c1qa (complement C1q A chain)
- crp.1 (C-reactive protein, pentraxin-related, gene 1)
- crp.2 (C-reactive protein, pentraxin-related, gene 2)
- cst8 (cystatin-C)
- fn1 (fibronectin 1)
- gpx1 (glutathione peroxidase 1)
- gsr (glutathione reductase)
- hamp (hepcidin 1)
- il6 (interleukin 6)
- ireb2 (iron responsive element binding protein 2)
- itga2 (integrin subunit alpha 2)
- kat5 (K(lysine) acetyltransferase 5)
- LOC100487769 (C-reactive protein)
- LOC100489587 (C-reactive protein)
- LOC100489659 (C-reactive protein)
- LOC100489750 (C-reactive protein)
- LOC100490728 (major histocompatibility complex class I-related gene protein-like)
- LOC100490829 (C-reactive protein)
- LOC100492409 (solute carrier family 40 member 1)
- LOC100494645 (C-reactive protein)
- LOC101730495 (C-reactive protein)
- LOC108644479 (C-reactive protein)
- MGC108147 (MGC108147 protein)
- mhc1-uaa (major histocompatibility complex, class I, UA alpha chain)
- mhc1-uba1.2 (major histocompatibility complex, class 1, UB alpha chain, subfamily 1, member 2)
- mhc1-uba12 (major histocompatibility complex, class 1, UB alpha chain, subfamily 12)
- mhc1-uba13 (major histocompatibility complex, class 1, UB alpha chain, subfamily 13, member 1)
- mhc1-uba13.2 (major histocompatibility complex, class 1, UB alpha chain, subfamily 13, member 2)
- mhc1-uba13.3 (major histocompatibility complex, class 1, UB alpha chain, subfamily 13, member 3)
- mhc1-uba13.4 (major histocompatibility complex, class 1, UB alpha chain, subfamily 13, member 4)
- mhc1-uba14 (major histocompatibility complex, class 1, UB alpha chain, subfamily 14)
- mhc1-uba15 (major histocompatibility complex, class 1, UB alpha chain, subfamily 15)
- mhc1-uba16 (major histocompatibility complex, class 1, UB alpha chain, subfamily 16, member 1)
- mhc1-uba16.2 (major histocompatibility complex, class 1, UB alpha chain, subfamily 16 member 2)
- mhc1-uba16.3 (major histocompatibility complex, class 1, UB alpha chain, subfamily 16, member 3)
- mhc1-uba2.2 (major histocompatibility complex, class 1, UB alpha chain, subfamily 2, member 2)
- mhc1-uba4 (major histocompatibility complex, class 1, UB alpha chain, subfamily 4)
- mhc1-uba5 (major histocompatibility complex, class 1, UB alpha chain, subfamily 5)
- mhc1-uba6 (major histocompatibility complex, class 1, UB alpha chain, subfamily 6, member 1)
- mhc1-uba7.2 (major histocompatibility complex, class 1, UB alpha chain, subfamily 7, member 2)
- mhc1-uba7.3 (major histocompatibility complex, class 1, UB alpha chain, subfamily 7, member 3)
- mhc1-uba7.4 (major histocompatibility complex, class 1, UB alpha chain, subfamily 7, member 4)
- mhc1-uba7.5 (major histocompatibility complex, class 1, UB alpha chain, subfamily 7, member 5)
- mhc1-uba7.6 (major histocompatibility complex, class 1, UB alpha chain, subfamily 7, member 6)
- mhc1-uca (major histocompatibility complex, class 1, UC alpha chain)
- mhc1-uda (major histocompatibility complex, class 1, UD alpha chain)
- mr1l (major histocompatibility complex, class I-related like)
- pon2 (paraoxonase 2)
- slc11a1 (solute carrier family 11 member 1)
- slc40a1 (solute carrier family 40 (iron-regulated transporter), member 1)
- slc4a1 (solute carrier family 4 member 1 (Diego blood group))
- tf (transferrin)
- tnf (tumor necrosis factor)
- XB5728872 (cystatin-like)
- XB5810166 (uncharacterized XB5810166)
- XB5886928 (uncharacterized XB5886928)
- XB990108 (cystatin-like)
